regulation of neural crest cell differentiation (GO:1905292)
Homo sapiens, miEAA, GO Annotations indirect mature

microRNAs (108):
- hsa-miR-1197
- hsa-miR-1237-3p
- hsa-miR-124-3p
- hsa-miR-1247-3p
- hsa-miR-1253
- hsa-miR-1264
- hsa-miR-1277-5p
- hsa-miR-1281
- hsa-miR-1297
- hsa-miR-1304-3p
- hsa-miR-1343-3p
- hsa-miR-139-3p
- hsa-miR-190a-3p
- hsa-miR-1976
- hsa-miR-203a-3p
- hsa-miR-204-5p
- hsa-miR-211-5p
- hsa-miR-223-5p
- hsa-miR-23a-5p
- hsa-miR-23b-5p
- hsa-miR-25-3p
- hsa-miR-26a-5p
- hsa-miR-26b-5p
- hsa-miR-29a-5p
- hsa-miR-302f
- hsa-miR-3140-3p
- hsa-miR-3153
- hsa-miR-3192-3p
- hsa-miR-32-5p
- hsa-miR-34a-3p
- hsa-miR-34c-3p
- hsa-miR-3616-5p
- hsa-miR-363-3p
- hsa-miR-367-3p
- hsa-miR-3689d
- hsa-miR-377-5p
- hsa-miR-3920
- hsa-miR-4279
- hsa-miR-431-5p
- hsa-miR-4465
- hsa-miR-4485-5p
- hsa-miR-450b-3p
- hsa-miR-4521
- hsa-miR-455-3p
- hsa-miR-4695-3p
- hsa-miR-4713-3p
- hsa-miR-4722-3p
- hsa-miR-4755-5p
- hsa-miR-4762-3p
- hsa-miR-4772-3p
- hsa-miR-499a-3p
- hsa-miR-499b-3p
- hsa-miR-5006-3p
- hsa-miR-5011-5p
- hsa-miR-510-3p
- hsa-miR-511-3p
- hsa-miR-548az-5p
- hsa-miR-548l
- hsa-miR-548n
- hsa-miR-548t-5p
- hsa-miR-5584-5p
- hsa-miR-5585-3p
- hsa-miR-5692a
- hsa-miR-573
- hsa-miR-574-5p
- hsa-miR-580-3p
- hsa-miR-6086
- hsa-miR-6134
- hsa-miR-619-5p
- hsa-miR-623
- hsa-miR-638
- hsa-miR-6506-5p
- hsa-miR-6513-3p
- hsa-miR-656-3p
- hsa-miR-660-3p
- hsa-miR-6727-3p
- hsa-miR-6733-5p
- hsa-miR-6736-3p
- hsa-miR-6739-5p
- hsa-miR-6742-3p
- hsa-miR-6747-3p
- hsa-miR-6750-5p
- hsa-miR-6770-5p
- hsa-miR-6783-3p
- hsa-miR-6787-3p
- hsa-miR-6791-3p
- hsa-miR-6802-3p
- hsa-miR-6816-3p
- hsa-miR-6822-5p
- hsa-miR-6829-3p
- hsa-miR-6832-3p
- hsa-miR-6851-5p
- hsa-miR-6852-5p
- hsa-miR-6867-5p
- hsa-miR-6880-5p
- hsa-miR-6890-3p
- hsa-miR-765
- hsa-miR-766-5p
- hsa-miR-769-3p
- hsa-miR-7847-3p
- hsa-miR-8055
- hsa-miR-8062
- hsa-miR-8080
- hsa-miR-8485
- hsa-miR-885-3p
- hsa-miR-92a-3p
- hsa-miR-92b-3p
- hsa-miR-9500
